# KLF5 (KLF transcription factor 5)

Organism: Homo sapiens
Source: ChEA3 tissue library, muscle
Content: genes co-expressed with the factor in samples of this tissue

Co-expressed genes (300):
HEYL RASSF4 ITGA6 SYTL2 MRAS DCLK1 BCAS1 KIF5B KCNH1 JAM2 MTSS2 KRT80 ZBTB7C ELAVL2 THSD1 SPATS2L GRAMD2B MYMK PURB F13A1 CDK5R1 HES6 TTC9 VASH2 MYBPH
MEGF10 AQP3 PRUNE2 LZTS1 STYK1 NES MYOG CHRNA1 CCDC54 CEACAM16 DLL1 CCNY TAMALIN ST8SIA2 AZIN2 OLFML2A TTC24 MAP1A GPR153 WWTR1 RAB15 MOB1B TUBA1A TAS1R1 NCAM1
ADGRA1 ABLIM3 LMO7 PKP1 CLSTN2 RASGRF1 TUBB6 CDH15 CH507-9B2.2 EXOG PPME1 CTD-2195M15.1 CORO7 FMNL1 SHF PLEKHG5 JPT1 MAP3K7CL FOLR1 C6orf15 PNPLA3 CDK18 FCHSD2 MMP11 KIAA1549
LDLRAD3 CLIC4 RP1-186E20.1 CDV3 AC010878.3 TMEM169 FADS3 DOK3 RGMB IGSF23 DTX4 ARNT2 CH507-42P11.2 HHAT MACF1 IFFO1 ZNF668 RSPH1 KCNA10 ENO1P2 IGFBPL1 UTS2R ASH2LP1 FLVCR2 PACSIN1
RTN4 STARD13 CASS4 LSP1 DEPDC7 SHISA2 PALLD VDR EGLN3 ADGRG5 PGBD5 ITGA7 CXCL13 ADORA1 CHST15 PRKX RASA1 CD82 CTDSPL LFNG B3GALT2 MFSD2A HTR3E CDH13 MICAL1
CSGALNACT2 CHRD AIRE PPM1E PLEKHG7 AIF1L MAL DDX5 SERPINB12 MAMDC2 USP17L1 MAP3K7 GPC2 NTM CYRIA RAPSN VPS37B CHRNG SETD7 TNFSF4 GJD4 INPPL1 TUFT1 RAPGEF1 CERKL
SIK1 SOX11 DMBT1 ITGA4 ARHGEF2 PCDH19 TNFRSF25 SLC44A3 MPRIP PTPN12 PIPOX PRR5 RP11-386I14.3 STK38 PEA15 LCE3A GNAT1 RNF11 GNAZ OLFML2B ADAMTS7P3 AC008522.1 C1QL4 RAPH1 SEMA4C
FAM218A BCL2L11 ADAMTS5 RAD23B MISP ATAT1 NCKAP5L CH507-42P11.8 CHIT1 DUSP4 ZEB2 SORT1 IGKV1OR2-108 ANTXR1 IL20RA WDR5 CH507-9B2.1 LIMS1 KPRP CASP3 ADAMTS14 MICALL1 RPTN SOHLH2 LRRN1
JAM3 PXN CHD3 SCN8A MYCL PCDHB12 CXXC5 SERINC2 NRXN2 PLXNA1 NCBP2 FAM90A11 DLG1 CABP7 IL6RP1 ARF6 SRP68P3 RUNX2 KREMEN2 TRAF4 FYN FTSJ1 L1CAM SHD GDPD5
CHST3 PPP1R14B ALPL ARL4D NUAK1 SYT8 TMEM108 PCGF3 VAX2 AC006130.4 ANKS1A SIX2 GFRA1 SEPTIN11 RUNX1 DAG1 BACE2 BOK EXOC3L4 FAM106C AQP5 GPSM2 GABRR1 CCNG2 FDPS
TMT1B DYNC1LI2 DEFB103A CHRM4 C22orf23 EIF2AP4 DEFB103B HIVEP3 USP12 CDK2AP1 ADAMTS7 SERTAD2 CTNNA1 AJUBA ZNF300 NBPF26 RHOA FERMT3 CDC42EP1 GALNT7 HMGB3P7 CMKLR1 PARVA IGFL1P1 ZFP28
TMEM72 CNN3 IGKV1D-22 LANCL2 KLF12 ZSWIM6 TRMT112P5 AHRR ADARB1 SYT6 PLAU S100A16 PSD2 CSRNP2 SNTB1 AGPAT5 FAM3C SPACA3 CEP170B KCNQ4 DBH SERPINA11 C10orf55 GOLGA8B PKNOX2
